Organism: Homo sapiens
Source: Harmonizome dataset WikiPathways Pathways 2024
Set type: pathway
Association: protein-pathway associations from curated pathways
Measurement: association by literature curation

Genes (11):
FOXO1, FOXO3, HIF1A, NAMPT, NFKB1, PARP1, PPARG, ROS1, SIRT1, SIRT3, TFAM

Gene list: NAD metabolism sirtuins and aging
Link: https://www.wikipathways.org/pathways/WP3630.html
